# DMS53 (part 1 of 2)

Organism: Homo sapiens
Source: Harmonizome dataset CCLE Cell Line Gene CNV Profiles
Set type: cell line
Association: gene-cell line associations by copy number variation of gene across cell lines
Measurement: copy number variation by microarray

High copy number (1612):
FERRY3, KCNA5, KCNA1, NTF3, RAD51AP1, KCNA6, GALNT8, DYRK4, FGF6, NDUFA9, AKAP3, ANO2, UNC50, COA5, TXNDC9, VWA3B, LYG1, CNGA3, MGAT4A, INPP4A, C2orf15, LIPT1, MITD1, EIF5B, MRPL30,
REV1, LYG2, TSGA10, TMEM131, CRACDL, FSHR, TIGAR, PARP11, PRMT8, FGF23, COL4A5, CRACR2A, TSPAN9, R3HCC1L, MARVELD1, CCND2, ANKRD2, C10orf62, MMS19, UBTD1, TFPI, GOLGA7B, CRTAC1, PI4K2A, SFRP5,
ZFYVE27, AVPI1, LOC285484, WFS1, JAKMIP1, MIR378D1, MORN4, HOGA1, RRP12, EXOSC1, PGAM1, ZDHHC16, FAHD2A, KCNIP3, MRFAP1L1, BLOC1S4, S100P, MIR4269, MIR2467, EVC, LINC01587, EVC2, ASB1, IFT54, MGC16025,
TWIST2, FLJ43879, MIR4441, STARD7-AS1, LYAR, TMEM128, ZBTB49, NSG1, STX18, CYTL1, MSX1, STX18-AS1, MAN2B2, MRFAP1, PPP2R2C, GPX7, SHISAL2A, MLPH, LRRFIP1, COA7, ZYG11B, LOC93622, CALCRL, ORC1, PRPF38A,
CC2D1B, CYP4A11, CYP4X1, CIAO1, TMEM127, LALBA, OR8S1, CCNT1, SNORA2B, SNORA2C, KANSL2, SNORA2A, MIR1291, RNF11, C1orf185, MIR920, CRMP1, LOC643387, HES6, PER2, LOC151174, NEUROD1, PPP1R1C, ITGA4, ITPRID2,
LINC01107, MIR4440, PDE1A, OSBPL9, ZNF641, H1-7, RNF4, SNRNP200, CFAP99, EPS15, ASTL, STARD7, DUSP2, ADRA2B, GPAT2, LOC100133461, OTOP1, ADRA2C, LRPAP1, HGFAC, COL6A3, DMRTA2, LINC00955, ZYG11A, MXD4,
HAUS3, MIR4800, ZFYVE28, MIR761, PRLH, RAB17, FAM86EP, ITPRIPL1, NCAPH, CDKN2C, NCKAP1, KIAA0232, CTBP1-DT, LOC100130872, CTBP1, TMED11P, TXNDC12, BTF3L4, KTI12, TRABD2B, RAB3B, CYP4A22, ZFYVE9, TUT4, DNAJC10,
FRZB, NUP35, DUSP19, COPS8, CYP4Z2P, CYP4B1, CYP4Z1, FOXE3, FOXD2-AS1, FOXD2, CMPK1, RBM44, ESPNL, SCLY, ILKAP, UBE2F, KLHL30, UBE2F-SCLY, RAMP1, HDAC4, ANP32D, LYLDT1, PCED1B-AS1, PCED1B, MIR4698,
AMIGO2, ABTB3, NRDC, MIR3127, CNNM4, ANKRD39, ANKRD23, CNNM3, SEMA4C, FSIP2, ASB8, PFKM, CCDC184, OR10AD1, GXYLT1, TTC39A, PLEKHA8P1, FAHD2CP, ZNF876P, YAF2, ZCRB1, RNF212, ZNF141, ECHDC2, PODN,
ZNF721, SLC1A7, SLC75A1, NOP14-AS1, NOP14, ADD1, PIGG, HTT-AS, TMEM106C, TMEM175, RASSF8-AS1, GRK4, RASSF8, GAK, IDUA, DGKQ, TNIP2, DBX2, RACGAP1P1, MIR4302, DOK7, LMAN2L, FER1L5, ARID5A, KANSL3,
NEURL3, TEX38, EFCAB14-AS1, EFCAB14, ATPAF1, TMEM237, ALS2, ZSWIM2, PIN1P1, UVSSA, SPON2, FAAHP1, MAGOH, CZIB, CPT2, TAL1, PDZK1IP1, LINC00853, STIL, DMRTB1, SLC25A3P1, FAM178B, SLC35D1, SERBP1, IL12RB2,
IL23R, ZNF804A, LINC00938, C1orf141, SOX5, LINC00477, SLC38A4, SLC66A2, TXNL4A, HSBP1L1, CERKL, INSL5, DNAI4, MIER1, DYNLT5, PLPPR5, RBFA, KCNG2, CDKN1B, MIR3117, SENP1, PRICKLE1, PPHLN1, SLC48A1, RPE65,
DEPDC1, ATP5ME, ZNF732, SCP2, COL2A1, HTT, MSANTD1, FGFRL1, SLC26A1, ALG6, DLEU2L, ITGB3BP, FOXD3, MPP4, PGM1, LINC00466, SH3BP2, FAM193A, PCGF3, NELL2, LOC100507564, ELAVL4, KNCN, MKNK1-AS1, DMBX1,
MKNK1, MOB3C, MYL5, SLC49A3, NDC1, CDK15, FAM171B, CRIPAK, ANKRD13C-DT, LRRC40, LRRC7, MAEA, ITGAV, NSUN4, FAAH, SKINT1L, SCAF11, ARID2, SLC38A1, SLC71A1, SLC35A3, SASS6, AGL, SNX7, DIO1,
YIPF1, IFT25, ANKRD13C, SLC5A9, C2orf92, ZAP70, ACTR1B, ASPNAT, DBT, CTDP1, MIR613, GPR19, PDZRN4, RPAP3, ENDOU, RAPGEF3, FAF1, MIR4422, TSPAN1, LURAP1, POMGNT1, TWF1, IRAK4, PUS7L, ADAMTS20,
ANO6, MIR1262, DIRAS3, PARD6G-AS1, PDE6B, WLS, LETM1, DNAJC6, VDR, FGF1, PARD6G, SGIP1, LRP8, SRSF11, MIR4794, BEND5, RGS12, COX5B, POLN, ZNF595, PLPP3, PRKAA2, CTH, GLIS1, MIR5095,
UQCRH, LRRC41, RAD54L, LMNTD1, SLC38A2, TMEM129, SLBP, FAM53A, FAHD2B, C8B, SALL3, LRRC39, TRMT13, MIR137, MIR2682, MIR137HG, DNAJA1P5, OLFM3, TTC4, MIR5698, PALMD, AK4, APOLD1, FLJ31662, ANGPTL3,
LOC729987, NICOL1, NELFA, MIR943, SCARNA22, MIR553, RTCA, LOC100131655, LINC00908, LINC01252, LOC100507424, RHNO1, FOXM1, HDAC7, CYB5R5, MRPL37, CDCP2, ADNP2, PDE4B, MIR4781, TMEM59, LDLRAD1, GADD45A, LOC100507634, GNG12,
USP24, DDX47, MIR614, LOC100506314, GPRC5D, HTR7P1, GNG12-AS1, ATG4C, FAM234B, MIR3671, MIR101-1, GSG1, ZNF516, RAVER2, EFCAB7, NFATC1, LOC339298, CACHD1, LOC100129917, FYB2, TCEANC2, CREBL2, BSND, TMEM61, MIR4426,
PCSK9, PARS2, C8A, LOC574538, SLC6A12, ATP9B, TMEM117, EXTL2, DPH5, SLC30A7, S1PR1, MROH7, MROH7-TTC4, LEPROT, TACSTD2, LINC02909, IRAG2, OMA1, BCAT1, LOC283440, NRIP2, ITFG2, FKBP4, DOCK7, USP1,
L1TD1, ROR1, KANK4, LOC100129620, ABCA11P, CACNA1C-AS1, SVIL, CACNA1C-IT3, GALR1, SSBP3, RPL13AP20, HEBP1, DUSP16, ZNF236, RWDD3, TM2D1, F3, TLCD4, EMP1, TTC22, B4GALNT3, CBLN2, GPR88, LINC01349, VCAM1,
MBP, PLPPR4, ALG14, NFIA, ZBTB3, PTBP2, HSD52, MYSM1, JUN, JUN-DT, NSD2, LINC01559, KRT80, CACNA1C-AS4, FAM151A, ZNF718, TULP3, TSHZ1, PTGR3, FBXO15, C18orf63, TIMM21, CNTN1, LOC400655, DCP1B,
GPRC5A, KRAS, ABCD3, LINC00940, MIR3649, LINC00942, FBXL14, WNT5B, SMIM21, MAST2, LINC02874, C1orf146, BTBD8, RPAP2, GLMN, EPHX4, BRDT, LOC100505817, CNN3, LOC729970, TACC3, FGFR3, ACOT11, ETFRF1, DNAI7,
DDX12P, LOC100505776, CPLX1, CDC14A, SNORD21, RNPC3, MIR4711, CYP2J2, HOOK1, TMX3, C1orf87, CD226, TLCD4-RWDD3, RTTN, CYB5A, LRP6, SOCS6, UBE2U, DIPK1C, LRTM2, STK32B, DHCR24, LINC00592, ADIPOR2, CNDP1,
ZNF407-AS1, CNDP2, ZNF407, NUDT4B, LOC100131564, DR1, GFI1, EVI5, SLC44A3, LOC642846, NINJ2, DPYD-AS1, CCDC77, FRRS1, RPL5, SNORA66, SERPINB8, LINC00305, ARHGAP29, TMED5, HMSD, SERPINB10, CCDC18, KDM5A, SERPINB2,
MIR760, GCLM, LINC00987, PZP2P, PZP, LINC01630, MIR548AV, ABCA4, COL11A1, MYO5B, CFAP53, CXXC1, MBD1, LOC400654, MIR4320, SKA1, MTF2, DSEL, MANSC1, LOH12CR2, TCIM, LOC284294, NETO1, DOK6, KRT7,
BCL2L14, LOC100129046, FNBP1L, DCC, DIPK1A, AGBL4, MIR186, RAD52, ZRANB2, ZRANB2-AS1, TAPT1-AS1, ZBED11, TAPT1, FGFBP2, FGFBP1, SNORD58A, SNORD58C, SNORD58B, RPL17, MIR1539, C18orf32, ACAA2, RPL17-C18orf32, SCARNA17, LIPG,
FBXL5, ZBTB7C, CLEC6A, PHC1, M6PR, RIMKLB, KLRG1, MEX3C, MIR5011, MARCHF7, CD302, GRIN2B, A2M-AS1, A2M, MAPK4, LINC00612, MRO, ME2, ELAC1, MIR4743, BCAR3, C1QTNF7, CLEC1B, CD69, LOC374443,
CACNA2D4, CLEC2A, CLEC2B, CLEC12B, CLEC12A, KLRF2, KLRF1, KLRB1, CLECL1, CLEC2D, BST1, CD38, CCDC102B, JAK1, GABRA4, COX7B2, QDPR, CLRN2, NEGR1-IT1, BARHL2, COMMD8, ZNF644, ZNF518B, DNTTIP2, LOC100505549,
ATP5F1A, HDHD2, SNORA37, IER3IP1, MBD2, C18orf54, POLI, STARD6, ARK2N, HAUS1, SMAD2, PIAS2, CLEC4E, CLEC4D, AICDA, MFAP5, A2ML1, LINC01085, HSP90B3P, CDC7, HFM1, MIR4300, CDH19, NCAPG, DCAF16,
SYT4, ELOA3BP, ELOA2, ELOA3DP, ELOA3P, TAS2R31, KATNAL2, MED28, FAM184B, PRB3, MAGOHB, KLRA1P, SERPINB7, LOC100505474, PRH1, PRR4, TAS2R10, TAS2R9, MIR3591, MIR122, TAS2R19, FECH, ONECUT2, BOD1L2, NARS1,
ST8SIA3, TBR1, PSMD14, LINC-ROR, OLR1, CLEC1A, CLEC9A, CLEC7A, IDO1, SLC4A10, ZNF705A, CLEC4A, POU5F1P3, TAS2R20, TAS2R50, TAS2R13, PRH2, TAS2R14, PLEKHG6, TNFRSF1A, GABARAPL1, CC2D2A, MIR4785, IFFO1, GAPDH,
MRPL51, SCARNA10, NCAPD2, PRCP, MIR4529, CCDC90B, VAMP1, TXNL1, LINC00937, ATF7IP, PTGER3, CCDC68, RAB27B, EED, TCF4, LRRC23, ARK2C, HSP90AB2P, LOXHD1, LAG3, PTMS, SCNN1A, CDH20, CD4, LTBR,
CLNK, CPEB2, CPEB2-DT, ATN1, C12orf57, DYNAP, CD9, PTPN6, MIR200C, MIR141, ENO2, PHB2, SCARNA12, LEPR, C1RL-AS1, C1RL, RBP5, C1R, EMG1, LPCAT3, C1S, BAZ2B, CD27, TAPBPL, CD27-AS1,
WNK1, THAP1, MIR572, HS3ST1, DYM, MIR4744, LCORL, SERPINB5, DPP4, GCG, SERPINB13, SERPINB12, TAS2R8, TAS2R7, SERPINB4, VPS4B, KDSR, ZCCHC2, PHLPP1, RAB30-DT, SNORA70E, DDIAS, PCF11, ANKRD42, PMAIP1,
SMAD7, SERPINB11, CTIF, IFIH1, FAP, GCA, ALPK2, ZNF532, TMEM52B, TNFRSF11A, IDO2, FAM181B, TANK, ACOXL, FOXJ2, C3AR1, NECAP1, PIANP, ECRG4, KLRD1, UXS1, KLRC4, ADAM2, LOC100130964, NANOG,
NANOGNB, CLEC4C, ING4, ACRBP, NOP2, LPAR5, CHD4, SCARNA11, ADAM18, H2AJ, H4C16, WBP11, KLRC1, GUCY2C, RIT2, PLBD1, CCDC83, CREBZF, TMEM126A, TMEM126B, CCDC89, LDB2, LINC01097, LINC01096, NKX3-2,
MIR5091, ERC1, ATP10D, MC4R, GNB3, GPR162, P3H3, HIKESHI, TPI1, CDCA3, SPSB2, USP5, PICALM, SFRP1, DSTNP2, CHRNA6, RGPD3, ST6GAL2, ETV6, ACSM4, PROM1, PRB4, COPS7A, MIR4469, RNF170,
CLSTN3, PEX5, MGST1, SOWAHC, BCL2L11, YBX3, RNF152, RELCH, OACYLP, CCBE1, RAB30, LMAN1, CPLX4, RAX, MIR4319, SETBP1, MALT1, ZC3H8, TGFBR3, ZC3H6, RGPD8, FBLN7, ZNF384, CD163, PLA2R1,
CD163L1, SCN7A, DPPA3, APOBEC1, GDF3, KCNH7, MERTK, TMEM87B, ANAPC1, ZRANB2-DT, SEPTIN10, ART4, C12orf60, SMCO3, XIRP2, WDR7, STRAP, SULT1C3, RERG, SLC2A9, RPL13P5, BORCS5, PLGLA, LOC643542, RAB28,
CIMAP2, ST8SIA5, CNGA1, NIPAL1, MLF2, DPP10-AS1, ME3, TXK, CCDC81, HOOK3, PSTPIP2, LIMS1, SLC14A1, NCK2, GOLGA7, GINS4, SEC11C, GRP, SLC5A7, LMO3, PIGN, GPAT4, SESTD1, LOC285000, SLC20A1,
FLJ42351, BCL2, CDH7, CHCHD5, POLR1B, TTL, ERP27, ARHGDIB, PDE6H, MGP, BOD1L1, SYTL2, SULT1C2, SULT1C4, SULT1C5P, EPS8, DHX15, PTPRO, GABRB1, SLC10A4, DPYD, NFXL1, CORIN, UBE2V2, IL1A,
IL1B, IL36RN, IL36A, IL36B, IL38, IL37, IL36G, ZAR1, POU3F3, SIGLEC15, CCDC138, RANBP2, NEDD4L, GABRG1, EDAR, FIGN, EPG5, LGI2, SEPSECS, SEPSECS-DT, TTC21B-AS1, LOC100506124, TTC21B, SCN1A, CCDC149,
SLC14A2, TSLIG2, NKX6-3, MIR486-1, TM2D2, HTRA4, E2F7, SKP1P2, MIR573, RBMS1, ITGB6, LOC100505912, NTS, CLXN, MCM4, MRPS9, IQSEC3, MIR4275, CEBPD, LOC100499194, GRXCR1, PPARGC1A, OR56A1, SLAIN2, TBC1D19,
SMIM20, STIM2, CKAP2L, HPX, SH3RF3-AS1, MIR4265, LAP3, SOD3, RERGL, ANKS1B, PI4K2B, GABRA2, SLIT2-IT1, ACTG1P4, FNTA, HGSNAT, POMK, CCDC59, ANO4, SLC17A8, GAS2L3, SH3RF3, NR1H4, MIR4267, FAM138B,
LINC00293, PLEKHA2, KCNIP4-IT1, CSRP2, ZDHHC17, ACTR6, GOLGA2P5, POTEA, MIR1827, SCN3A, SMPD1, APBB1, GPR45, TGFBRAP1, OR56B4, DERA, SCN9A, MIR4266, LINC01191, GBA3, PANTR1, C12orf42, ALX1, ADGRA3, SLC25A3,
SNORA53, IGF1, OR56A4, GCC2, GRB14, LINC01106, MIR3138, ANKRD36B, LINC00485, CCKAR, ASCL1, RBPJ, PMCH, STAB2, SEL1L3, ANAPC4, PPDPFL, TRIM3, LINC01114, ADAM32, LINC01102, PRKDC, LOC100287846, PARPBP, CHRNB3,
LOC100287010, ADAM9, CSRNP3, AMY2B, TEAD4, PCMTD1, GALNT3, RLIG1, PHOX2B, ZC3H11D, FHL2, KLRK1, KLRC4-KLRK1, DEPDC4, SCYL2, METTL25, PACRGL, CNGA4, C11orf42, FHIP1B, OR52B2, OR52W1, CTNND2, BBS10, OSBPL8,
RASSF9, CEP290, TMTC3, SLC38A11, VWF, GUF1, GNPDA2, KITLG, OCIAD1, PDS5A, SMIM19, MC5R, MIR617, MIR218-1, ZMAT4, MIR4782, ACTR3, SLC35F5, YIPF7, TSPAN19, LRRIQ1, MIR3974, FOXD4L1, SNORA70F, WDR1,
NPBWR1, PAH, ZCCHC4, SLC34A2, CUX1, B3GALT1, UGT2B15, CAVIN3, VDAC3, MIR548I2, PHETA1, OCIAD2, PLAT, DTHD1, WASH2P, DDX11L2, ALKAL1, MIR4526, MIMS1, RNMT, SERPINB3, LOC344967, SMIM14, UGDH-AS1, LIN7A,
MIR618, SNAI2, MYF5, MYF6, OPRK1, MIR4497, TRPV4, PTTG2, GLTP, TCHP, SHISA3, CTAGE15, DRD5, GIT2, RABL2A, LOC401127, C12orf76, ANKRD13A, UGDH, SLC6A15, DKK4, NAV3, LINC00907, CYP4F35P, NT5DC3,
GLIPR1L1, GLIPR1L2, FAM66C, SCN2A, SH2B3, TDG, HSP90B1, UQCC6, MIR3652, MKRN9P, CHST10, MC2R, NMS, SLC41A2, AP3M2, MIR5190, RPL31, CCDC63, PPP1CC, SLC20A2, MIR574, TMEM156, ARAP2, KLHL5, FAM114A1,
PDCL3, TACC1, PRDM4, ASCL4, PWP1, PSD4, PGCKA1, MIR4802, LIAS, RPL9, PHLDA1, LIMCH1, BEND4, PTPRQ, MORC4, FOXN4, TAS2R30, MIR5579, MIR708, ADAM5, ACACB, PGM2, CACNA1C, RELL1, NDUFA10,
TBC1D1, FAM222A, FAM222A-AS1, SLC25A35, RANGRF, LOC150935, HVCN1, APAF1, IKBIP, CNTROB, IFT81, TRAPPC1, MIR1252, LOC390705, DCAF4L1, SLC30A9, UBE2K, PAWR, TMEM33, CWH43, PPFIA2, BRAP, LDLRAD4-AS1, UCHL1, LINC00324,
NIF3L1, ORC2, AURKB, ALOX12B, MIR4314, CIDEA, ALOX15B, TCAF2, GUCY2D, LOC728739, SNORD89, CNOT11, KLHL41, BBS5, FASTKD1, RNF149, MIR5696, TCP11L2, SPDYE4, MALL, NPHP1, CCDC42, MIR4303, HES7, CAPS2,
POLR3B, CUX2, TTC41P, MYL2, VHRT, MIR135A2, CKAP4, LONRF2, LDC1P, NUAK1, PEF1, AOX1, COL16A1, SNORD10, SNORA67, SNORA48, EIF4A1, SENP3-EIF4A1, MIR4798, POLB, KCNAB3, MPDU1, CD68, SOX15, SCARNA21,
CHD3, LOC284023, FICD, ISCU, SART3, CMKLR1, WDR19, CORO1C, SENP3, VAMP2, CHRNA9, PFAS, TNFSF13, PER1, WSCD2, KLF3-AS1, KLF3, RHOH, CTC1, TLR1, TLR6, TLR10, ANK1, KLB, FLACC1,
CASP8, MIR4699, NAP1L1, ANKRD20A5P, ATP1B2, RFC1, ALDH1L2, FRYL, MIR4786, ANAPC7, OR6B3, PRR21, OR6B2, COPS9, OTOS, MIR1251, ALOXE3, N4BP2, USP30-AS1, ALKBH2, USP30, UNG, SVOP, DAO, TCTN1,
ATP8A1, TMEM88, KDM6B, NAA38, CYB5D1, SSH1, MMAB, ZNG1B, MVK, ATXN2, ARHGEF15, ACSS3, STYK1, HTRA3, SLC6A13, CEP76, PTPN2, CFAP210, PHOSPHO2, RNF222, RPL26, PPIG, MIR4774, PSMG2, LOC100128288,
KRABD2, C18orf61, HCFC2, NFYB, IL1RN, OTOGL, LINC01465, MIRLET7I, TMEM107, CLK1, PPIL3, MON2, PPME1, BORCS6, MIR4521, CEP192, AFG3L2, PRELID3A, SEH1L, LOC100507140, CERS6-AS1, BZW1, PAX8-AS1, AOX2P, FLJ36777,
GRPEL1, CREG2, MIR4454, TADA2B, LOC100129931, CFAP184, RFX8, AFAP1-AS1, AFAP1, MFSD6L, SERINC2, TUBB6, NSUN7, GLT8D2, TMEM263, WRAP53, MIR3922, MTERF2, LINC01226, TINAGL1, HCRTR1, SAT2, COBLL1, TAS2R42, MIR4801,
SELPLG, TMEM119, KCNC2, MTLN, LOC100507334, FXR2, PSAPL1, SPIRE1, SHBG, TBC1D14, NWD2, AVPR1A, LIPT2, TRAK2, STRADB, MIR139, TNNT3, PDE2A, TNFSF12, TNFSF12-TNFSF13, WASHC4, PCDH7, RPL29P2, IKBKB, ARPC3
